Organism: Homo sapiens
Source: miEAA, miRWalk GO mature

microRNAs (13):
- hsa-let-7b-5p
- hsa-miR-1226-3p
- hsa-miR-124-3p
- hsa-miR-155-5p
- hsa-miR-200a-3p
- hsa-miR-214-3p
- hsa-miR-221-3p
- hsa-miR-30a-5p
- hsa-miR-331-3p
- hsa-miR-335-5p
- hsa-miR-34a-5p
- hsa-miR-532-3p
- hsa-miR-744-5p

microRNA set: GO0022009 central nervous system vasculogenesis
